Organism: Mus musculus
Source: MSigDB 2026.2.Mm, Mammalian Phenotype Ontology

Members (5):
- Eda (ectodysplasin-A)
- Lrp6 (low density lipoprotein receptor-related protein 6)
- Flg (filaggrin)
- Foxp3 (forkhead box P3)
- Edaradd (EDAR associated via death domain)

Set: MP_ABNORMAL_TAIL_RING_MORPHOLOGY
any structural anomaly of the segmentally patterned skin ridges appearing on the tail of rodents
Exact source: MP:0012078
